holoprosencephaly 12
Caenorhabditis elegans, Alliance of Genome Resources disease annotations

A holoprosencephaly that is characterized by abnormal separation of the embryonic forebrain resulting in dysmorphic facial features and often, but not always, impaired neurologic development and that has material basis in heterozygous mutation in the CNOT1 gene on chromosome 16q21.

Identifier: DOID:0081398
Synonyms: holoprosencephaly 12, with or without pancreatic agenesis; HPE12
Parent terms: is a autosomal dominant disease; is a holoprosencephaly
Evidence codes: IEA electronic annotation

Associated genes (1):
- let-711 (CCR4-NOT transcription complex subunit let-711): implicated via orthology, IEA based on CNOT1 (Hsa)
